Organism: Homo sapiens
Source: DSigDB
Evidence: PubChem bioassay activity

Targets (4):
- ALOX15 (arachidonate 15-lipoxygenase): Potency 19.9526 uM
- CYP3A4 (cytochrome P450 family 3 subfamily A member 4): Potency 10.0 uM
- HPGD (15-hydroxyprostaglandin dehydrogenase): Potency 19.9526 uM
- TSHR (thyroid stimulating hormone receptor): Potency 19.9526 uM

Compound: LY-255283
